Organism: Homo sapiens
Source: miEAA, GO Annotations indirect mature

microRNAs (54):
- hsa-let-7b-5p
- hsa-let-7g-5p
- hsa-miR-1-3p
- hsa-miR-124-3p
- hsa-miR-126-3p
- hsa-miR-1296-5p
- hsa-miR-132-3p
- hsa-miR-133a-3p
- hsa-miR-137-3p
- hsa-miR-143-3p
- hsa-miR-148a-5p
- hsa-miR-149-5p
- hsa-miR-151a-5p
- hsa-miR-151b
- hsa-miR-155-5p
- hsa-miR-184
- hsa-miR-186-5p
- hsa-miR-196a-5p
- hsa-miR-203a-3p
- hsa-miR-206
- hsa-miR-21-5p
- hsa-miR-218-5p
- hsa-miR-221-3p
- hsa-miR-25-3p
- hsa-miR-26b-5p
- hsa-miR-2861
- hsa-miR-29a-3p
- hsa-miR-29b-3p
- hsa-miR-29c-3p
- hsa-miR-300
- hsa-miR-302b-3p
- hsa-miR-30a-5p
- hsa-miR-31-5p
- hsa-miR-3180-5p
- hsa-miR-335-5p
- hsa-miR-3678-5p
- hsa-miR-381-3p
- hsa-miR-423-3p
- hsa-miR-4517
- hsa-miR-4753-5p
- hsa-miR-520a-5p
- hsa-miR-525-5p
- hsa-miR-552-5p
- hsa-miR-5683
- hsa-miR-590-3p
- hsa-miR-612
- hsa-miR-6768-3p
- hsa-miR-6882-5p
- hsa-miR-708-5p
- hsa-miR-744-5p
- hsa-miR-769-3p
- hsa-miR-7845-5p
- hsa-miR-877-3p
- hsa-miR-92b-5p

microRNA set: positive regulation of vesicle fusion (GO:0031340)
